Organism: Danio rerio
Source: FishEnrichr library Phenotype GeneRIF Predicted zscore
Set type: genes predicted for the term from their co-expression with genes already linked to it

Genes (92):
ajuba, akt2, alcamb, amotl2a, apela, arf1, aspm, aurkb, bms1, ccnd1, cdc25b, cdc6, cdk2, cdt1, cemip2, ctcf, ctnna1, ddx27, ddx39ab, dkc1, dld, dtl, dvl2, elavl1a, ephb4b,
esco2, etv4, ezh2, fbl, fgfr1a, frem1b, fzd7a, fzd7b, gdf3, gpc4, gspt1l, hcfc1a, hdac1, hells, hmmr, id1, igf2bp1, kif11, lamb1a, lfng, metap2b, ncapd2, ncaph, nipblb, notch3,
nucleolin, nusap1, panx1a, pard6gb, pes1, plk1, pnn, pou5f3, prim1, prmt6, ptch2, pwp2h, rac1a, racgap1, rarab, rbmx, ror2, ruvbl1, ruvbl2, ryk, sae1, sass6, selenoh, slc43a1a, smad5,
smarca4a, smo, smyd5, snai1a, snu13b, sox11b, sox3, ssrp1a, top2a, ttk, ube2ib, uhrf1, unga, vangl2, wls, yap1, ybx1

Gene set: spindle organization
